Organism: Bos taurus
Source: Gene Ontology annotations
Aspect: molecular function
Evidence codes: IEA electronic annotation

Genes annotated directly (1):
- NMUR1: enables, IEA

GO term: neuromedin U binding
Interacting selectively and non-covalently and stoichiometrically with neuromedin U, a hypothalamic peptide involved in energy homeostasis and stress responses.
Identifier: GO:0042924
Synonyms: NMU binding
Parent terms: is a neuropeptide binding
